OR5L1 (Homo sapiens): relations recorded in curated interaction databases

OR5L1 interacts with ANKLE2 (BioGRID) [PMID 33961781]; SLC12A4 (BioGRID) [PMID 33961781].